Phenotype: abnormal neural plate morphology
Species: Xenopus tropicalis
Database: Xenbase phenotype annotations
Description: Any unspecified morphological anomaly of the neural plate, such as, for example, abnormal shape or colour.
Identifier: XPO:0101766
Synonyms: abnormal morphology of neural plate

Genes whose perturbation gives this phenotype (1):
- hif1a (hypoxia inducible factor 1 subunit alpha): morpholino injection PMID:35065905
